PKN2 human kinase ARCHS4 coexpression
Homo sapiens, Enrichr library ARCHS4 Kinases Coexp

Set type: genes whose expression correlates most with the named gene across public RNA-seq samples
Resource: http://amp.pharm.mssm.edu/archs4

Genes (299):
SPATA20P1, NUP153, FNDC3B, PIKFYVE, PTBP3, PTPRJ, VPS13C, UBR2, NOTCH2, SETX, GSPT1, DYRK1A, NCOA2, HEATR1, CPS1, KMT2C, AHNAK, WRN, TAOK1, ASCC3, CAPRIN1, JMJD1C, CPD, KPNB1, USP34,
ZNF664, MORC3, ARHGEF12, ARFGEF1, TMEM154, TNKS2, SORL1, BACH1, MME, ANAPC1, MGAM, KIF5B, MXD1, MARCKSL1P1, USP15, REV3L, MCL1, UGGT2, CANX, TASOR, WAPL, NPEPPS, EXOC8, NIPBL, ALPK1,
AKAP13, ZBED6, UGGT1, NSD1, PRKD1, RP11-110I1.5, AP3B1, RLIM, HUWE1, OSBPL8, RNF149, LRBA, STK26, ITCH, CAST, ATP7A, XRN1, TNPO1, CHD1, ITPRID2, MON2, CREB5, RICTOR, ENTPD7, MED13L,
ADGRE3, KDM7A, FAR1, SP1, XPO6, BRWD3, SMG1, PICALM, DNAJC13, MACF1, MCTP2, TMPO, SAMD9, PARP14, CD46, PHF3, FAT1, DICER1, ERCC6, RYK, CRYBG3, BTNL8, PIK3C2A, XPO1, SSH2,
UBR5, MTMR10, RIC1, SMCR8, MET, SETD2, ASXL2, SPOPL, DHX9, OPA1, DDX17, SMCHD1, TUT7, CTPS2, MNDA, FGL2, DSG2, CTNNB1, MAP3K1, AP1G1, GXYLT1, MYSM1, ARHGAP29, DDX3X, RELL1,
LIMA1, CDK12, TRIP12, RESF1, PPP4R3A, GOLGA4, TLR8, TPR, NR2C2, HS2ST1, SMG1P2, EPB41, GPBP1L1, CEP192, GNG12, AHCTF1, RP11-272L13.4, LYST, PCNX1, RANBP2, RALGAPB, RPAP3, PARP4, HNRNPU, PPP4R1,
CEP350, SLMAP, OGFRL1, ARL5B, SOS2, PTAR1, LRPPRC, MKLN1, TLR4, UBE3C, UTRN, LGR4, WNK1, GCA, MED23, KLF5, VPS13D, TLR1, WDR33, NUP205, ECPAS, SPG11, IPO7, TEAD1, SLC38A2,
PPP4R2, WDFY3, SMC4, IPMK, IARS2, SH3D19, UHMK1, KLF3, TMED5, MAN2A1, USP24, ANLN, VPS13A, ATG2B, ECT2, CCDC14, MBNL3, WASHC4, ACAP2, TJP1, SF3B1, ATP11B, PDS5A, SLK, MIB1,
KAT6A, NUP50, ICE1, STXBP5, ZC3H11A, YAP1, PLS1, IL13RA1, VPS13B, MAP3K2, ABCD3, ASH1L, LRRK2, ZMYM4, LTN1, BOD1L1, ROCK2, PDCD6IP, AGFG1, HELZ, BBX, TWF1, STRN, LAMA1, ANKRD13C,
MED13, RCOR1, YTHDC2, SYNE2, TASOR2, CHUK, CNOT1, LPGAT1, GOLGA5P1, PSME4, PLXNC1, NUFIP2, IDE, ZZEF1, TM9SF3, AGTPBP1, HECTD1, CD55, TMOD3, LARP4, MEGF9, ADAM10, IGF2R, PRKDC, DIP2B,
PANK3, PALS1, DSC2, DOCK5, VCPIP1, CTNND1, SCAF11, FCHO2, YES1, CEP120, KIF13A, APOL6, NFAT5, RP11-925D8.3, BLTP1, WDR26, NIBAN1, AFF4, ERBIN, BCLAF1, SELENOI, RNF169, SRPK1, SP3, CHD8,
SMAD4, ZFP91, DMXL1, RP1-229K20.5, SERBP1, AGO4, TOPBP1, ZDHHC20, MGA, SCAF8, ATM, OGT, QSER1, LNPEP, PLCL2, AP000769.1, SLC35F5, APAF1, DEPDC1, BTAF1, KTN1, ANO6, KDM3B, BIRC6
